# t67-small-intestine_consensus

Organism: Rattus norvegicus (genes given as human orthologs)
Source: Harmonizome dataset MoTrPAC Rat Endurance Exercise Training
Set type: tissue sample
Association: gene-tissue sample association by differential expression of gene across tissue samples
Measurement: gene expression by RNA-seq

High expression (622):
IGHM, JCHAIN, ADH7, TACR1, TENT5C, CPA2, MZB1, PLB1, TMIGD1, H4C2, DOK2, LRCH1, LGI2, OSR2, MLKL, PRNP, DNAJB3P, TMEM117, TRPM6, REG4, CEL, TAGAP, CELSR1, BHLHA15, POU2AF1,
DPEP2, SLC66A3, IFNAR1, ARL4D, TNFRSF17, GCG, HSPA12A, ANGPTL4, MAB21L4, LCP2, CYTH4, GCSAM, PKP1, CNDP1, ZFAND6, CXCR4, STK3, RAB11FIP4, AVPI1, TP53INP1, MS4A14, CD37, RUNDC3B, GPR132, CXCL11,
CMAHP, HMGCS2, HAVCR1, ANXA13, LY86, SLC25A28, GALNS, FYB1, ACAN, SMPD2, ATP1B3, ABCB4, KBTBD11, CALHM2, ANKRD44, TMEM164, VPS37A, ADH6, GPSM3, NCF4, GJB3, HSPA4L, SLPI, SESN1, RCBTB2,
SOD3, SLA, MAPK13, PTPN7, ABCB11, TLDC2, CTRL, TRIL, GSAP, GSTA1, CRPPA, IL1A, IL34, CCDC88B, CRTC1, DEGS1, NOL11, THBD, MATK, IGSF10, NCF1, BCAS1, ARL5C, KMO, BCL2A1,
PYGM, MCC, CIART, FBLN5, GZMK, ICAM2, CERCAM, KLF15, ATG9B, CEBPB, TXNDC5, PEX11A, SLC2A8, PLA2G2D, SFXN2, XCL1, LAMC3, DCST1, FAIM2, MISP3, SLC8B1, CD93, ZBTB32, ABCG1, STING1,
WAS, PTGES3L, ANXA8, TRAF3IP3, SERPINB9, SPART, ADAT1, ELOVL5, SERPINB5, ITGA5, GFPT2, PER2, LIMD2, GATA3, FAM167A, ARHGDIB, CLDN23, PTPRCAP, RUNX3, KIFC2, IRAG2, HVCN1, BASP1, RIN3, SCIN,
ARHGAP15, MSI2, SNN, GRAP, CYFIP2, PTPRC, CTSH, SLC25A29, CYTIP, GCNT3, FLT3, RUFY3, HSH2D, ITGB2, CCL25, PPP1R16B, CD22, DYSF, ORC3, TNC, SPHKAP, FABP5, LILRB2, FMO4, CNN2,
SKAP1, B4GALNT4, PLEK2, IGSF9, MMP14, CORO1A, PBX3, NEK6, YWHAH, AKNA, CXCR3, ADH4, IKZF3, ADCY7, CD80, CCDC57, ARRB2, LCP1, DAP, ITGAL, RASAL3, FAM151A, CD79B, PRKCH, TM7SF3,
ITGAM, ST6GALNAC3, SRGN, RUNX1, PDCD4, SRSF12, RAC2, EFS, RUNX2, CST6, HCLS1, ANKRD13C, IL10RB, SLC7A3, PTGS1, PON3, POU2F2, EPB41L4B, SLC24A2, EVI2A, SEMA4D, CNDP2, CST7, SLC30A2, CSF2RA,
ARHGAP4, GATA5, HK1, ARHGAP9, SLC15A3, SLC36A4, PIK3CD, LMF2, NR1D1, RIPOR2, CREB3L4, IL6R, ABLIM3, MAL2, CD3E, TNFRSF13C, NLGN2, MXRA7, PF4, IRF4, SERPINF1, YIPF5, CFP, SLC22A1, TMEM70,
HPGD, PIK3R3, BCL2L15, FARS2, PLA2G4C, SCD5, ETS1, CTRB1, CD28, IL21R, RGS19, CAMK2B, SLC51B, GGTA1, CDX2, RNF145, ADGRL3, KCNJ13, PPP1R16A, PLPP6, SEMA3G, HRC, TYROBP, KRT23, IFT25,
SPI1, IKZF1, GIP, SELPLG, MMP12, CD48, NOTCH2, MPZL1, RFTN1, APOBR, PDE6H, MS4A4E, TDP2, BTLA, CDKN2C, EMID1, PLA2G7, GOLGA1, TANGO2, ANO6, CSF1R, TNN, MSN, LAPTM5, NCR1,
VPS9D1, ADGRE5, IL18, ALPK2, CAB39, BEND7, XK, SPDEF, FCRLA, CXCR5, OSGEP, SLC6A2, PXK, APOA1, MDFI, HPGDS, TBC1D21, CYSRT1, RASGRP3, SLAMF6, FMNL1, LARP1B, TIFAB, CLEC9A, FASN,
APBB1IP, AGPAT3, IL2RG, APBB3, MRC2, DEFA6, RNF34, GPR183, DUSP23, ITGAE, GRIN2D, CSF2RB, RIPK4, ALG11, GIMAP7, RASSF5, RELL2, UBE2D3, PPIL1, IARS2, S100A10, SQOR, PARVB, CYBRD1, ATXN10,
SNX10, RNF128, TESK2, SH2D3C, SDR42E1, KCTD5, LGALS2, RB1CC1, TSPOAP1, TNFAIP3, USP20, VTA1, HCK, CPQ, HMGN5, SLC2A9, SPN, DOP1B, CD72, CLNK, TTC39A, NDUFC2, WNT16, SIT1, PIGR,
GUCY1B1, CYRIA, SMAD4, GPR137, CD5, BCL2, RIMS2, ITPRID1, DISP1, TOM1L1, PYGO1, LRRC47, DPP4, SLC39A8, PLXNC1, ARHGAP45, EFR3B, PTP4A2, PRR15L, EVI2B, AP3S1, TTC9, PREB, FKBP5, DOC2A,
PRKD3, DOLPP1, RABL6, PIK3CG, ELMO1, STAB1, ARHGAP33, GFRA3, ANKRD6, RARRES1, ZDHHC8, PER3, SLC30A5, CD9, CHDH, ITGB6, SIPA1, INPP5D, EVPL, OXCT1, PREX1, RBM20, KLHL7, LPXN, CNKSR1,
LSP1, ITPRIP, CXCL14, FCHO1, SLC17A5, ALDH1L1, PLLP, LRRK2, FAM13B, USP16, CDCP2, GORASP2, SLC16A2, MMP9, HYAL1, MEF2C, WDR91, GGNBP2, CIPC, BLK, JAK3, MLPH, GDPD1, PTPN22, MS4A4A,
S1PR2, STK4, RASL11B, CHST3, EIF4EBP3, TBC1D10C, KCTD14, CLDN15, LTBP4, FGD3, GPR18, FLNC, FRAS1, KCNG1, P4HA1, CCL7, RPS6KC1, SPRY1, C4B, BACE2, CD180, ARID3A, DPT, CDKN2AIP, ABHD6,
SLC51A, FAM124B, ZAP70, CTRC, VSIR, PLCH2, PARVG, PHLDA2, PHC1, ERGIC2, CXCL13, HS3ST3B1, CYBB, ITGA8, LAMP3, TMEM54, SLC41A1, GNAT3, CAPN13, USE1, ALOX5AP, NTS, CREB3L3, ANXA6, PPP1CC,
TXNDC9, FNTA, CDK7, BTK, ASTN1, DERL3, NCK2, NAPSA, SIGLEC5, FCAMR, AADAC, LTB, CXCL12, CPM, WDR19, EDN3, NFAM1, RAB15, CRYBA4, TLR8, MISP, SGSM3, NR1I2, CALM2, CEBPA,
IL1B, RETN, AGAP2, LAX1, PNPLA1, PLTP, SLC43A2, IRF5, SASH3, CLSPN, FDX2, IFITM3, C1S, IL10RA, FOXF1, PAH, WNT4, RCAN1, IL16, SIRPA, SLC25A24, ERN2, IGSF5, ACAP1, GDNF,
FBXL6, LZTS1, TMEM237, APOB, SEPTIN8, GSDME, TMEM154, IDO2, DENND1C, RAD18, HTR7, UBE2F, CDADC1, NCEH1, PDE9A, SLC35E3, INPP5A, KIFC3, HTT, MYO1F, SSTR3, B4GALT5, MMP8, GCC2, RCSD1,
GAA, IGSF9B, PCSK6, RGS5, POF1B, LRIF1, SLC5A1, SLC25A44, CD5L, SAMHD1, CADPS2, SI, SYCN, TNS4, GBE1, KIF2A, GIMD1, ITGA9, ERLIN1, PRKCB, TM4SF5, GALNT3, EPN2, DDO, GLUD1,
YKT6, TRIM36, CCR6, TRIM40, RBPJL, TMEM243, GSN, TNFRSF21, TMEM158, RCOR1, P2RX1, SLC44A4, RALGAPA2, STYK1, EPB41L3, ST6GALNAC4, RHOBTB3, KLHL36, WWC1, OCIAD2, CFAP65, FCGR2B
